Brain injuries
Homo sapiens, miEAA, MNDR precursor

microRNAs (412):
hsa-let-7b, hsa-let-7c, hsa-let-7d, hsa-let-7e, hsa-let-7g, hsa-let-7i, hsa-mir-100, hsa-mir-106a, hsa-mir-106b, hsa-mir-107, hsa-mir-10a, hsa-mir-10b, hsa-mir-1179, hsa-mir-1180, hsa-mir-1181, hsa-mir-1183, hsa-mir-1202, hsa-mir-1207, hsa-mir-122, hsa-mir-1224, hsa-mir-1227, hsa-mir-1228, hsa-mir-1229, hsa-mir-1231, hsa-mir-1234,
hsa-mir-1236, hsa-mir-1245a, hsa-mir-1245b, hsa-mir-1246, hsa-mir-1247, hsa-mir-1249, hsa-mir-1256, hsa-mir-1258, hsa-mir-125a, hsa-mir-126, hsa-mir-1260a, hsa-mir-1266, hsa-mir-127, hsa-mir-1271, hsa-mir-1273c, hsa-mir-1275, hsa-mir-1286, hsa-mir-1287, hsa-mir-1290, hsa-mir-1293, hsa-mir-1296, hsa-mir-1297, hsa-mir-1299, hsa-mir-1301, hsa-mir-1303,
hsa-mir-1305, hsa-mir-130a, hsa-mir-130b, hsa-mir-132, hsa-mir-1322, hsa-mir-1323, hsa-mir-133b, hsa-mir-134, hsa-mir-135b, hsa-mir-136, hsa-mir-139, hsa-mir-140, hsa-mir-141, hsa-mir-142, hsa-mir-143, hsa-mir-144, hsa-mir-145, hsa-mir-1469, hsa-mir-146a, hsa-mir-146b, hsa-mir-1471, hsa-mir-147a, hsa-mir-147b, hsa-mir-148a, hsa-mir-148b,
hsa-mir-149, hsa-mir-150, hsa-mir-151a, hsa-mir-151b, hsa-mir-152, hsa-mir-154, hsa-mir-155, hsa-mir-15a, hsa-mir-15b, hsa-mir-17, hsa-mir-181c, hsa-mir-181d, hsa-mir-182, hsa-mir-1827, hsa-mir-183, hsa-mir-185, hsa-mir-186, hsa-mir-187, hsa-mir-188, hsa-mir-18a, hsa-mir-18b, hsa-mir-1909, hsa-mir-190a, hsa-mir-190b, hsa-mir-191,
hsa-mir-1915, hsa-mir-192, hsa-mir-193a, hsa-mir-193b, hsa-mir-195, hsa-mir-196b, hsa-mir-197, hsa-mir-198, hsa-mir-199b, hsa-mir-19a, hsa-mir-200a, hsa-mir-200b, hsa-mir-200c, hsa-mir-202, hsa-mir-204, hsa-mir-205, hsa-mir-208a, hsa-mir-208b, hsa-mir-20a, hsa-mir-20b, hsa-mir-21, hsa-mir-210, hsa-mir-211, hsa-mir-2110, hsa-mir-212,
hsa-mir-214, hsa-mir-215, hsa-mir-216a, hsa-mir-216b, hsa-mir-217, hsa-mir-22, hsa-mir-221, hsa-mir-222, hsa-mir-223, hsa-mir-224, hsa-mir-2355, hsa-mir-23a, hsa-mir-23b, hsa-mir-25, hsa-mir-26b, hsa-mir-27a, hsa-mir-27b, hsa-mir-28, hsa-mir-2861, hsa-mir-296, hsa-mir-297, hsa-mir-298, hsa-mir-299, hsa-mir-29a, hsa-mir-29c,
hsa-mir-300, hsa-mir-301a, hsa-mir-301b, hsa-mir-302a, hsa-mir-302b, hsa-mir-302c, hsa-mir-302d, hsa-mir-302e, hsa-mir-302f, hsa-mir-30a, hsa-mir-30b, hsa-mir-30d, hsa-mir-30e, hsa-mir-31, hsa-mir-3148, hsa-mir-3151, hsa-mir-3163, hsa-mir-3186, hsa-mir-3196, hsa-mir-32, hsa-mir-320a, hsa-mir-320e, hsa-mir-323a, hsa-mir-323b, hsa-mir-324,
hsa-mir-325, hsa-mir-326, hsa-mir-328, hsa-mir-330, hsa-mir-331, hsa-mir-335, hsa-mir-337, hsa-mir-338, hsa-mir-339, hsa-mir-33a, hsa-mir-33b, hsa-mir-340, hsa-mir-342, hsa-mir-345, hsa-mir-346, hsa-mir-34a, hsa-mir-34b, hsa-mir-34c, hsa-mir-361, hsa-mir-362, hsa-mir-363, hsa-mir-365a, hsa-mir-365b, hsa-mir-367, hsa-mir-369,
hsa-mir-370, hsa-mir-371a, hsa-mir-372, hsa-mir-373, hsa-mir-374a, hsa-mir-374b, hsa-mir-375, hsa-mir-376b, hsa-mir-376c, hsa-mir-377, hsa-mir-378a, hsa-mir-378b, hsa-mir-378c, hsa-mir-378e, hsa-mir-378f, hsa-mir-378g, hsa-mir-378h, hsa-mir-378i, hsa-mir-379, hsa-mir-381, hsa-mir-382, hsa-mir-383, hsa-mir-384, hsa-mir-3940, hsa-mir-409,
hsa-mir-410, hsa-mir-411, hsa-mir-421, hsa-mir-422a, hsa-mir-423, hsa-mir-424, hsa-mir-425, hsa-mir-4257, hsa-mir-429, hsa-mir-4306, hsa-mir-431, hsa-mir-432, hsa-mir-433, hsa-mir-448, hsa-mir-449a, hsa-mir-449b, hsa-mir-449c, hsa-mir-450b, hsa-mir-451a, hsa-mir-451b, hsa-mir-452, hsa-mir-454, hsa-mir-455, hsa-mir-483, hsa-mir-484,
hsa-mir-485, hsa-mir-487a, hsa-mir-487b, hsa-mir-488, hsa-mir-489, hsa-mir-490, hsa-mir-491, hsa-mir-492, hsa-mir-493, hsa-mir-494, hsa-mir-495, hsa-mir-497, hsa-mir-498, hsa-mir-499a, hsa-mir-499b, hsa-mir-500a, hsa-mir-500b, hsa-mir-501, hsa-mir-502, hsa-mir-503, hsa-mir-504, hsa-mir-505, hsa-mir-506, hsa-mir-507, hsa-mir-508,
hsa-mir-510, hsa-mir-511, hsa-mir-513b, hsa-mir-513c, hsa-mir-517a, hsa-mir-517c, hsa-mir-518b, hsa-mir-518c, hsa-mir-518e, hsa-mir-518f, hsa-mir-519b, hsa-mir-519c, hsa-mir-519d, hsa-mir-519e, hsa-mir-520a, hsa-mir-520b, hsa-mir-520c, hsa-mir-520d, hsa-mir-520e, hsa-mir-520f, hsa-mir-520g, hsa-mir-520h, hsa-mir-522, hsa-mir-523, hsa-mir-524,
hsa-mir-525, hsa-mir-526b, hsa-mir-527, hsa-mir-532, hsa-mir-539, hsa-mir-542, hsa-mir-544a, hsa-mir-544b, hsa-mir-545, hsa-mir-548b, hsa-mir-548c, hsa-mir-551a, hsa-mir-552, hsa-mir-557, hsa-mir-561, hsa-mir-564, hsa-mir-567, hsa-mir-569, hsa-mir-570, hsa-mir-571, hsa-mir-572, hsa-mir-574, hsa-mir-575, hsa-mir-577, hsa-mir-582,
hsa-mir-583, hsa-mir-584, hsa-mir-589, hsa-mir-590, hsa-mir-591, hsa-mir-592, hsa-mir-593, hsa-mir-595, hsa-mir-596, hsa-mir-598, hsa-mir-599, hsa-mir-600, hsa-mir-601, hsa-mir-602, hsa-mir-603, hsa-mir-605, hsa-mir-608, hsa-mir-610, hsa-mir-611, hsa-mir-612, hsa-mir-614, hsa-mir-615, hsa-mir-616, hsa-mir-617, hsa-mir-619,
hsa-mir-621, hsa-mir-622, hsa-mir-624, hsa-mir-625, hsa-mir-627, hsa-mir-628, hsa-mir-629, hsa-mir-630, hsa-mir-632, hsa-mir-633, hsa-mir-635, hsa-mir-636, hsa-mir-637, hsa-mir-638, hsa-mir-640, hsa-mir-641, hsa-mir-642a, hsa-mir-642b, hsa-mir-646, hsa-mir-647, hsa-mir-648, hsa-mir-650, hsa-mir-652, hsa-mir-654, hsa-mir-655,
hsa-mir-657, hsa-mir-658, hsa-mir-659, hsa-mir-660, hsa-mir-661, hsa-mir-662, hsa-mir-663a, hsa-mir-663b, hsa-mir-668, hsa-mir-671, hsa-mir-675, hsa-mir-708, hsa-mir-711, hsa-mir-718, hsa-mir-744, hsa-mir-758, hsa-mir-760, hsa-mir-765, hsa-mir-766, hsa-mir-767, hsa-mir-769, hsa-mir-873, hsa-mir-874, hsa-mir-885, hsa-mir-922,
hsa-mir-92b, hsa-mir-93, hsa-mir-933, hsa-mir-935, hsa-mir-938, hsa-mir-942, hsa-mir-944, hsa-mir-95, hsa-mir-96, hsa-mir-98, hsa-mir-99a, hsa-mir-99b
